GO term: UGA codon-amino acid adaptor activity
Species: Candida albicans SC5314
Database: Gene Ontology annotations
Description: A triplet codon-amino acid adaptor activity that recognizes a UGA codon.
Identifier: GO:0033415
Synonyms: TGA codon-amino acid adaptor activity
Parent terms: is a triplet codon-amino acid adaptor activity
Aspect: molecular function
Evidence codes: ISM sequence model; ISS sequence or structural similarity

Genes annotated directly (1):
- tW(UCA)1mt: enables, ISM PMID:9023104; ISS PMID:15449175
